PNOC (Homo sapiens): relations recorded in MSigDB transcription factor motif sets

PNOC has its expression controlled by ESRRA; FOXJ2; GATA1; GCM1; HIF1A; HOXA4; IL10; ITGAL; KAT2B; MEIS1; MYB; PBX1; PDX1; PITX2; REPIN1; SF1; SOX9; SREBF1; TCF3; TGIF1; ZEB1.